fix
Homo sapiens, Harmonizome dataset GeneRIF Biological Term Annotations

Set type: biological term
Association: gene-biological term associations from literature-supported statements describing functions of genes
Measurement: association by literature curation

Genes (10):
- F11 (coagulation factor XI)
- FAS (Fas cell surface death receptor)
- GATA1 (GATA binding protein 1)
- PAX5 (paired box 5)
- F9 (coagulation factor IX)
- F12 (coagulation factor XII)
- F8 (coagulation factor VIII)
- POLR1B (RNA polymerase I subunit B)
- NR2E1 (nuclear receptor subfamily 2 group E member 1)
- F10 (coagulation factor X)
